Organism: Homo sapiens
Source: Probes & Drugs

Targets (4):
- CYP2D6 (cytochrome P450 family 2 subfamily D member 6 (gene/pseudogene)): biochemical pActivity 4.6
- CYP3A4 (cytochrome P450 family 3 subfamily A member 4): biochemical pActivity 5.1
- CYP1A2 (cytochrome P450 family 1 subfamily A member 2): biochemical pActivity 7.1
- CYP2C19 (cytochrome P450 family 2 subfamily C member 19): biochemical pActivity 5.35

Compound: PD231786
